Gene list: calcium ion import across plasma membrane (GO:0098703)
Species: Caenorhabditis elegans
Database: WormEnrichr library Coexpression Predicted GO Biological Process 2018
Set type: genes predicted for the term from their co-expression with genes already linked to it

Genes (200):
clip-1, scd-2, inpp-1, lgc-41, acy-2, ckr-2, npr-26, unc-18, F10E7.9, unc-47, twk-29, madd-4, lgc-56, egl-36, mab-9, flp-11, mec-7, glc-3, lim-4, gar-2, mec-9, ccb-1, sbt-1, egl-23, dop-1,
cal-4, snn-1, osm-1, dop-2, rab-37, gcy-8, egl-2, nca-2, unc-25, cdkl-1, mec-2, ift-139, gcy-23, F54C9.7, lgc-36, glr-5, tbc-18, lgc-46, ceh-24, tig-2, egl-21, mec-18, cle-1, dhhc-11, unc-13,
lgc-38, rga-6, twk-3, marc-5, srd-28, gcy-32, twk-17, npr-3, nlp-14, cat-1, cha-1, sol-1, unc-58, avr-14, dop-3, rgs-3, qui-1, ser-2, acr-2, unc-104, unc-103, acy-1, unc-36, F26E4.3, lgc-39,
npr-27, mec-3, tbc-8, ptp-3, gpa-7, tbc-16, plc-1, unc-77, ser-7, mps-1, slo-2, trk-1, cpna-5, mod-1, ZK470.1, dop-5, F43C9.2, egl-47, cmk-1, unc-4, tag-180, acr-9, sra-12, kvs-1, unc-86,
cup-4, daf-37, unc-79, unc-14, lgc-57, mec-12, mec-1, unc-38, unc-2, abts-3, kin-1, pde-4, pde-1, unc-8, jnk-1, twk-43, lgc-26, lev-1, gbb-2, flp-9, osm-5, capa-1, tyra-2, snt-7, unc-41,
che-12, bbs-8, che-2, unc-43, irk-1, pdfr-1, unc-122, lron-14, lgc-4, lgc-58, glr-1, unc-80, F21D12.3, deg-3, npr-18, rimb-1, mec-17, rab-3, daf-7, lite-1, cka-2, cdka-1, gcy-18, mec-10, snt-1,
lgc-25, odr-2, aex-3, lad-2, snt-4, lgc-28, cab-1, cho-1, bug-1, daf-10, flp-12, syd-1, che-11, rbf-1, flp-1, ric-19, ubc-17, unc-30, mcp-1, nhr-258, mapk-15, sad-1, npr-28, ida-1, mgl-3,
tyra-3, unc-10, npr-16, lgc-24, slo-1, gnrr-4, kin-29, unc-119, nmr-1, ncx-4, gsa-1, acr-12, F09G8.5, gar-1, unc-17, unc-9, Y57G11C.22, acr-14, amt-3, lgc-30, ins-3, acr-15, lgc-12, mec-4, snet-1
